# protein sumoylation

Organism: Danio rerio
Source: FishEnrichr library Phenotype GeneRIF
Set type: genes linked to the term through PubMed papers that mention both

Genes (10):
192346, cebpa, gata5, hdac9b, kctd15b, pou6f2, sae1, ube2ia, uspl1, ybx1
